Organism: Homo sapiens
Source: DisGeNET, curated associations
Class: Neoplastic Process

Associated genes (116):
- TP53 (tumor protein p53): score 0.50; CTD; 3 papers
- BCL2 (BCL2 apoptosis regulator): score 0.31; CTD; 1 papers
- KRAS (KRas proto-oncogene, GTPase): score 0.31; CTD; 3 papers
- PPARG (peroxisome proliferator activated receptor gamma): score 0.31; CTD; 1 papers
- ABL1 (ABL proto-oncogene 1, non-receptor tyrosine kinase): score 0.30; CTD; 1 papers
- ALOX5 (arachidonate 5-lipoxygenase): score 0.30; CTD; 1 papers
- ALOX12B (arachidonate 12-lipoxygenase, 12R type): score 0.30; CTD; 1 papers
- APC (APC regulator of Wnt signaling pathway): score 0.30; CTD; 2 papers
- BIRC5 (baculoviral IAP repeat containing 5): score 0.30; CTD; 1 papers
- APOA1 (apolipoprotein A1): score 0.30; CTD; 1 papers
- APOE (apolipoprotein E): score 0.30; CTD; 1 papers
- AZGP1 (alpha-2-glycoprotein 1, zinc-binding): score 0.30; CTD; 1 papers
- CCND1 (cyclin D1): score 0.30; CTD; 1 papers
- CEACAM1 (CEA cell adhesion molecule 1): score 0.30; CTD; 1 papers
- CA1 (carbonic anhydrase 1): score 0.30; CTD; 1 papers
- CA2 (carbonic anhydrase 2): score 0.30; CTD; 1 papers
- DDR1 (discoidin domain receptor tyrosine kinase 1): score 0.30; CTD; 1 papers
- CASP8 (caspase 8): score 0.30; CTD; 1 papers
- RUNX3 (RUNX family transcription factor 3): score 0.30; CTD; 1 papers
- CDKN1C (cyclin dependent kinase inhibitor 1C): score 0.30; CTD; 1 papers
- CDKN2A (cyclin dependent kinase inhibitor 2A): score 0.30; CTD; 1 papers
- CKB (creatine kinase B): score 0.30; CTD; 1 papers
- CCN2 (cellular communication network factor 2): score 0.30; CTD; 1 papers
- CTNNB1 (catenin beta 1): score 0.30; CTD; 3 papers
- CYP2A6 (cytochrome P450 family 2 subfamily A member 6): score 0.30; CTD; 1 papers
- CYP2E1 (cytochrome P450 family 2 subfamily E member 1): score 0.30; CTD; 1 papers
- CYP19A1 (cytochrome P450 family 19 subfamily A member 1): score 0.30; CTD; 1 papers
- CYP26A1 (cytochrome P450 family 26 subfamily A member 1): score 0.30; CTD; 1 papers
- DAPK1 (death associated protein kinase 1): score 0.30; CTD; 1 papers
- ACE (angiotensin I converting enzyme): score 0.30; CTD; 1 papers
- DNMT1 (DNA methyltransferase 1): score 0.30; CTD; 1 papers
- EEF2 (eukaryotic translation elongation factor 2): score 0.30; CTD; 1 papers
- EGF (epidermal growth factor): score 0.30; CTD; 1 papers
- EGFR (epidermal growth factor receptor): score 0.30; CTD; 5 papers
- ENO1 (enolase 1): score 0.30; CTD; 1 papers
- ERBB2 (erb-b2 receptor tyrosine kinase 2): score 0.30; CTD; 2 papers
- ESR1 (estrogen receptor 1): score 0.30; CTD; 2 papers
- ESR2 (estrogen receptor 2): score 0.30; CTD; 1 papers
- EFEMP1 (EGF-like fibulin extracellular matrix protein 1): score 0.30; CTD; 1 papers
- FGF9 (fibroblast growth factor 9): score 0.30; CTD; 1 papers
- MTOR (mechanistic target of rapamycin kinase): score 0.30; CTD; 1 papers
- GAST (gastrin): score 0.30; CTD; 1 papers
- GAGE1 (G antigen 1): score 0.30; CTD; 1 papers
- GPX3 (glutathione peroxidase 3): score 0.30; CTD; 1 papers
- GRB7 (growth factor receptor bound protein 7): score 0.30; CTD; 1 papers
- HOXA10 (homeobox A10): score 0.30; CTD; 1 papers
- HSPA8 (heat shock protein family A (Hsp70) member 8): score 0.30; CTD; 1 papers
- HSPD1 (heat shock protein family D (Hsp60) member 1): score 0.30; CTD; 1 papers
- ID3 (inhibitor of DNA binding 3): score 0.30; CTD; 1 papers
- IFNA1 (interferon alpha 1): score 0.30; CTD; 1 papers
- IL1B (interleukin 1 beta): score 0.30; CTD; 1 papers
- CXCL8 (C-X-C motif chemokine ligand 8): score 0.30; CTD; 1 papers
- KCNQ1 (potassium voltage-gated channel subfamily Q member 1): score 0.30; CTD; 1 papers
- KDR (kinase insert domain receptor): score 0.30; CTD; 1 papers
- KRT8 (keratin 8): score 0.30; CTD; 1 papers
- MET (MET proto-oncogene, receptor tyrosine kinase): score 0.30; CTD; 2 papers
- MKI67 (marker of proliferation Ki-67): score 0.30; CTD; 1 papers
- KMT2A (lysine methyltransferase 2A): score 0.30; CTD; 1 papers
- MMP14 (matrix metallopeptidase 14): score 0.30; CTD; 1 papers
- MPP1 (MAGUK p55 scaffold protein 1): score 0.30; CTD; 1 papers
- MUC2 (mucin 2, oligomeric mucus/gel-forming): score 0.30; CTD; 1 papers
- MYC (MYC proto-oncogene, bHLH transcription factor): score 0.30; CTD; 1 papers
- NFKB1 (nuclear factor kappa B subunit 1): score 0.30; CTD; 1 papers
- NOS3 (nitric oxide synthase 3): score 0.30; CTD; 1 papers
- NPPA (natriuretic peptide A): score 0.30; CTD; 1 papers
- OGG1 (8-oxoguanine DNA glycosylase): score 0.30; CTD; 1 papers
- PAWR (pro-apoptotic WT1 regulator): score 0.30; CTD; 1 papers
- PCNA (proliferating cell nuclear antigen): score 0.30; CTD; 1 papers
- PGAM1 (phosphoglycerate mutase 1): score 0.30; CTD; 1 papers
- PGR (progesterone receptor): score 0.30; CTD; 1 papers
- PHB1 (prohibitin 1): score 0.30; CTD; 1 papers
- SERPINA1 (serpin family A member 1): score 0.30; CTD; 1 papers
- PIK3CA (phosphatidylinositol-4,5-bisphosphate 3-kinase catalytic subunit alpha): score 0.30; CTD; 1 papers
- PLAU (plasminogen activator, urokinase): score 0.30; CTD; 1 papers
- PRKD1 (protein kinase D1): score 0.30; CTD; 1 papers
- PRL (prolactin): score 0.30; CTD; 1 papers
- PTEN (phosphatase and tensin homolog): score 0.30; CTD; 1 papers
- PTGER1 (prostaglandin E receptor 1): score 0.30; CTD; 1 papers
- PTGS2 (prostaglandin-endoperoxide synthase 2): score 0.30; CTD; 2 papers
- PTPN11 (protein tyrosine phosphatase non-receptor type 11): score 0.30; CTD; 1 papers
- RARB (retinoic acid receptor beta): score 0.30; CTD; 1 papers
- ROBO1 (roundabout guidance receptor 1): score 0.30; CTD; 1 papers
- SMARCC1 (SWI/SNF related BAF chromatin remodeling complex subunit C1): score 0.30; CTD; 1 papers
- SOD2 (superoxide dismutase 2): score 0.30; CTD; 1 papers
- SPP1 (secreted phosphoprotein 1): score 0.30; CTD; 2 papers
- STAT3 (signal transducer and activator of transcription 3): score 0.30; CTD; 2 papers
- STAT5A (signal transducer and activator of transcription 5A): score 0.30; CTD; 2 papers
- STK11 (serine/threonine kinase 11): score 0.30; CTD; 1 papers
- SYCP1 (synaptonemal complex protein 1): score 0.30; CTD; 1 papers
- TCF7L2 (transcription factor 7 like 2): score 0.30; CTD; 1 papers
- TGFB1 (transforming growth factor beta 1): score 0.30; CTD; 1 papers
- TNF (tumor necrosis factor): score 0.30; CTD; 2 papers
- TPM3 (tropomyosin 3): score 0.30; CTD; 1 papers
- TYRP1 (tyrosinase related protein 1): score 0.30; CTD; 1 papers
- UGT2B17 (UDP glucuronosyltransferase family 2 member B17): score 0.30; CTD; 1 papers
- VEGFA (vascular endothelial growth factor A): score 0.30; CTD; 1 papers
- NCOA3 (nuclear receptor coactivator 3): score 0.30; CTD; 1 papers
- ARID1A (AT-rich interaction domain 1A): score 0.30; CTD; 1 papers
- TP63 (tumor protein p63): score 0.30; CTD; 1 papers
- TNFRSF10A (TNF receptor superfamily member 10a): score 0.30; CTD; 1 papers
- NR1I2 (nuclear receptor subfamily 1 group I member 2): score 0.30; CTD; 1 papers
- SELENBP1 (selenium binding protein 1): score 0.30; CTD; 2 papers
- CYP7B1 (cytochrome P450 family 7 subfamily B member 1): score 0.30; CTD; 1 papers
- MSLN (mesothelin): score 0.30; CTD; 1 papers
- RAMP2 (receptor activity modifying protein 2): score 0.30; CTD; 1 papers
- RASSF1 (Ras association domain family member 1): score 0.30; CTD; 1 papers
- PYCARD (PYD and CARD domain containing): score 0.30; CTD; 1 papers
- PLCE1 (phospholipase C epsilon 1): score 0.30; CTD; 1 papers
- GMPR2 (guanosine monophosphate reductase 2): score 0.30; CTD; 1 papers
- GHRL (ghrelin and obestatin prepropeptide): score 0.30; CTD; 1 papers
- KRT20 (keratin 20): score 0.30; CTD; 1 papers
- GKN1 (gastrokine 1): score 0.30; CTD; 1 papers
- KMT2C (lysine methyltransferase 2C): score 0.30; CTD; 1 papers
- HRH4 (histamine receptor H4): score 0.30; CTD; 1 papers
- FAT4 (FAT atypical cadherin 4): score 0.30; CTD; 1 papers
- VTI1A (vesicle transport through interaction with t-SNAREs 1A): score 0.30; CTD; 1 papers

Disease: Adenocarcinoma, Oxyphilic
UMLS: C0205642
